# Cul8-RING ubiquitin ligase complex

Organism: Aspergillus nidulans FGSC A4
Source: Gene Ontology annotations
Aspect: cellular component
Evidence codes: IBA biological aspect of ancestor

A ubiquitin ligase complex in which a cullin from the Cul8 subfamily and a RING domain protein form the catalytic core. In S. cerevisiae, Mms1p acts as the adaptor protein and substrate specificity is conferred by any of a number of different proteins.

Genes annotated directly (2):
- ANIA_06261 (uncharacterized protein): part of, IBA
- ANIA_10434 (BRCT domain-containing protein): part of, IBA

Identifier: GO:0035361
Parent terms: is a cullin-RING ubiquitin ligase complex
